SFT2D1 (Homo sapiens): relations recorded in curated interaction databases

SFT2D1 interacts with AQP6 (IntAct/BioGRID) [PMID 32296183]; ARFIP1 (IntAct/BioGRID) [PMID 32296183]; ATP11C (BioGRID) [PMID 33961781]; ATP6V0A1 (BioGRID) [PMID 33961781]; ATP6V0A2 (BioGRID) [PMID 33961781]; CDR2 (BioGRID) [PMID 33961781]; CERCAM (IntAct/BioGRID) [PMID 32296183]; DAGLB (BioGRID) [PMID 33961781]; DERL2 (IntAct/BioGRID) [PMID 32296183]; DIABLO (IntAct/BioGRID) [PMID 32296183]; EHHADH (IntAct) [PMID 32296183]; FNDC3A (BioGRID) [PMID 33961781]; HACD2 (BioGRID) [PMID 33961781]; HERPUD1 (BioGRID) [PMID 33961781]; HRAS (IntAct/BioGRID) [PMID 30194290]; KRAS (IntAct/BioGRID) [PMID 30194290]; KTN1 (BioGRID) [PMID 33961781]; MIEF2 (IntAct/BioGRID) [PMID 32296183]; MST1 (IntAct) [PMID 32296183]; MYG1 (IntAct/BioGRID) [PMID 32296183]; NDRG4 (IntAct) [PMID 32296183]; NRAS (IntAct/BioGRID) [PMID 30194290]; OTULIN (IntAct/BioGRID) [PMID 32296183]; PLEKHB2 (IntAct/BioGRID) [PMID 32296183]; PNKP (IntAct/BioGRID) [PMID 32296183].
SFT2D1 interacts with RABAC1 (BioGRID) [PMID 33961781]; REEP4 (IntAct/BioGRID) [PMID 32296183]; RETREG3 (IntAct/BioGRID) [PMID 32296183]; RTN2 (BioGRID) [PMID 33961781]; SCAND1 (IntAct/BioGRID) [PMID 32296183]; SCN3B (IntAct/BioGRID) [PMID 32296183]; SDCBP (IntAct/BioGRID) [PMID 32296183]; SLC10A1 (IntAct/BioGRID) [PMID 32296183]; SLC30A8 (IntAct/BioGRID) [PMID 32296183]; SNX1 (IntAct/BioGRID) [PMID 32296183]; SPG21 (IntAct/BioGRID) [PMID 32296183]; STOM (IntAct/BioGRID) [PMID 32296183]; SYT16 (IntAct/BioGRID) [PMID 32296183]; TARS2 (IntAct) [PMID 32296183]; TBRG4 (IntAct/BioGRID) [PMID 32296183]; TMEM14B (IntAct/BioGRID) [PMID 32296183]; TMEM255B (IntAct/BioGRID) [PMID 32296183]; TMEM86B (IntAct/BioGRID) [PMID 32296183]; TMX2 (IntAct/BioGRID) [PMID 32296183]; TSPAN3 (BioGRID) [PMID 33961781]; VAMP3 (BioGRID) [PMID 33961781].